GO term: transducin-mediated opsin signaling pathway
Species: Rattus norvegicus
Database: Gene Ontology annotations
Description: A G protein-coupled receptor signaling pathway that starts with an opsin molecule being activated by a photon. Opsins include rhodopsin and others visual receptors bind heterotrimeric transducin G proteins upon activation. Activated transducin alpha-subunit activates cGMP phosphodiesterase, which breaks down cGMP. The decrease in cGMP concentration leads to closure of cGMP-gated (CNG) channels, blockage of Na+ influx, and hyperpolarization of photoreceptor plasma membrane, leading to transmission of signal through synapses. The signal is terminated by phosphorylation of the C-terminal tail of rhodopsin by rhodopsin kinase to allow arrestin to bind and block G protein binding. Typical examples are rhabdomeric photoreceptors in the eyes of deuterostomes.
Identifier: GO:0141190
Synonyms: cGMP-mediated opsin signaling pathway; ciliary opsin-mediated signaling pathway; cyclic-GMP-mediated opsin signaling pathway; cyclic-nucleotide-mediated opsin signaling pathway; Gt-mediated opsin signaling pathway
Parent terms: is a G protein-coupled opsin signaling pathway
Aspect: biological process
Evidence codes: IEA electronic annotation; ISO sequence orthology; ISS sequence or structural similarity

Genes annotated directly (6):
- Rho (rhodopsin): involved in, ISS
- Gnb3 (G protein subunit beta 3): involved in, ISS
- Pde6c (phosphodiesterase 6C): involved in, IEA; ISO
- Opn1mw (opsin 1, medium wave sensitive): involved in, ISO
- Gnat2 (G protein subunit alpha transducin 2): involved in, IEA; ISO
- Rgs9 (regulator of G-protein signaling 9): involved in, ISO
